Organism: Mus musculus
Source: miEAA, miRTarBase mature

microRNAs (4):
- mmu-miR-343
- mmu-miR-3093-5p
- mmu-miR-204-5p
- mmu-miR-211-5p

microRNA set: Ttl
